Transcription factor: ARID3B (AT-rich interaction domain 3B)
Species: Homo sapiens
Database: ChEA3 tissue library, circulatory
Content: genes co-expressed with the factor in samples of this tissue

Co-expressed genes (300):
BCL11B, MS4A2, RP11-325O24.5, BIK, HSH2D, ZNF157, ING3, EMC3-AS1, RUNX3, CXCR6, APOBEC3G, MYT1L, AC093142.2, SLC68A1, RPL23AP38, RPL11P5, ZSCAN10, CD247, CALM1P1, FASLG, PBX4, KCTD19, RP11-388B24.4, RPS20P1, EREG,
ARL6IP1P2, WNT10A, RPL23AP69, AC098831.4, CD2, RP11-269C4.1, AL355480.4, CALM1P2, MIA, CD96, AC098614.1, RPS7P6, RP11-302F12.4, ATP5MKP1, RPL23AP89, ELOCP29, RP11-553E24.1, TERB1, RP11-10F11.4, P2RY10, RP11-377K22.2, NEU4, SNRPFP1, RP1-273G13.2, RP1-249H1.3,
RPL34P18, FAM161B, FAM178B, RPL34P6, UGT2B4, AC093826.1, RP11-67P15.1, PAEP, RP5-1174J21.1, RPL12P47, RP11-389O22.4, AKAP8, BATF, ASZ1, RP11-174N3.4, SLC39A5, CIR1P1, RP5-1052M9.1, RPL31P28, CTD-2218G20.1, SMIM31, RP13-198D9.4, GZMA, PIK3R6, RPL18AP15,
RP11-346C16.4, AL049794.1, RPL23AP19, HMGN2P10, LINC03040, AC073610.5, FAM161A, DNAH3, EXD1, CNBD2, MORF4L1P5, SMIM35, FBXW10, FAUP2, RPL17P2, SLC25A44, SRRM1P3, AC009362.2, RPS15AP17, RPL23AP73, AL354828.2, RP5-1106E3.1, RP5-1099D15.1, RP3-507I15.1, AL049758.2,
AC025750.5, RPS15AP18, WFDC8, RP11-283C24.2, RPL37P15, CORO1A, RP5-875O13.6, RP11-156G14.6, PRSS40A, RP3-370M22.8, RP5-882O7.1, SUN3, ICOS, RP4-799P18.5, TMEM145, RPS20P21, RPS27P22, TTLL10, AC093106.6, RP11-193H5.8, RP11-218F4.2, AL645728.1, AC009413.2, RP11-416H1.1, AP001052.1,
SH2D2A, AC090602.2, CLNK, RPL21P122, RPS19P3, RPL31P7, CLEC5A, RPS27P25, H3P44, RP11-402P6.3, RP11-402P6.4, RPL30P11, RPL6P27, KRT8P30, IGHVII-23-1, AL132640.1, AC007325.1, RP11-19G24.2, FRMD8P1, CD48, RPL34P1, AC079922.2, RPL37P25, NBPF2P, GZMK,
RPL17P11, RP4-654H19.2, AC007383.6, RPL34P34, TMPRSS3, RP4-814D15.2, SLA2, ELOCP33, RPS20P24, RGS2, LYSMD2, RGPD1, RP11-69L16.5, NDUFB9P2, FANCD2OS, RP3-476K8.4, MAGEA10, AC004953.1, SAP18P2, IL10, AC145141.1, RP11-339A11.1, ATP1B4, FUT3, RP11-1217F2.1,
DNAAF1, CYCSP30, PVRIG, RP11-14K2.1, AC133965.1, CTD-2186M15.1, ITIH4, CREM, RPS19P1, RP11-819M15.2, RPL37P2, AC002075.4, TMSB4XP2, NCF1C, RPL21P24, EIF1P1, CYTH1, NKG7, HDC, NCF1B, ELOCP2, KLF2P1, BCL2L15, KRT42P, RPS20P10,
CD6, RP11-53I6.1, RP11-383G6.4, RP11-234N17.1, RPL31P50, RPL10P3, DEF6, RP11-6C10.1, RPL37P1, RPL39P28, CTD-3193K9.1, RPSAP73, C1DP4, ASGR2, DYDC1, ILDR1, CTD-2057J6.2, GS1-115M3.4, AC006042.8, EEF1DP6, RP11-216N21.2, CEACAM4, RPS29P12, RP11-318C24.1, GPR132,
CTC-398G3.1, PTMAP8, HMGN2P9, HIGD1AP3, RP11-446P9.1, RP11-268I9.4, CTC-340A15.1, NBPF17P, SNTN, CTD-2061E19.1, RPS18P13, RP11-332E4.1, TPSD1, IGHVII-44-3, RPS27P14, RP11-190C22.1, AGGF1P6, RP11-486A14.1, RP11-164O23.5, TCHH, RP11-345J4.6, H2BC2P, CTB-1048E9.7, RP11-791G16.5, RP11-416L21.1,
CCL5, C19orf38, FAM238A, RP11-622A1.1, RPL31P35, SMIM11P1, CTD-2309H9.4, TRAV5, MTCO3P8, RP11-402P6.6, CRLF2, RPL37P10, RP4-612B15.2, RPL23AP16, AC019129.1, FAM133CP, LAG3, ELOBP2, RP11-704M14.2, RP11-158I9.1, CCL8, RPL31P9, NRN1L, RP11-366M4.17, TRAJ32,
ZAR1L, SDR42E2, CYCSP44, RP3-477M7.5, RP11-102M11.1, PNRC2P1, RP11-820K3.3, RPL21P43, PTP4A1P5, RP11-618I10.3, RPL12P27, AC079741.2, AKNA, AGGF1P9, RPL30P5, MKRN9P, CTD-2006C1.13, RAMAC, NDUFS5P3, TRAJ4, FCGR1CP, HIGD1AP12, RP11-20O24.1, SKAP1, CYCSP1
